Organism: Homo sapiens
Source: Harmonizome dataset Reactome Pathways 2024
Set type: pathway
Association: protein-pathway associations from curated pathways
Measurement: association by literature curation

Genes (1372):
ABL1, ABL2, ABLIM1, ABLIM2, ABLIM3, ACTB, ACTG1, ACTL6A, ACTR2, ACTR3, ACVR1B, ACVR1C, ACVR2A, ACVR2B, ADAM10, ADAM11, ADAM22, ADAM23, ADGRG6, ADGRV1, ADIPOQ, ADIRF, ADRM1, AGAP2, AGO1,
AGO2, AGO3, AGO4, AGRN, AICDA, AIMP1, AIMP2, AJUBA, AKAP5, AKT1, AKT2, AKT3, ALCAM, ALX3, AMH, ANGPTL4, ANK1, ANK2, ANK3, AP2A1, AP2A2, AP2B1, AP2M1, AP2S1, APH1A,
APH1B, ARHGAP35, ARHGAP39, ARHGEF11, ARHGEF12, ARHGEF28, ARHGEF7, ARID1A, ARID1B, ARPC1A, ARPC1B, ARPC2, ARPC3, ARPC4, ARPC5, ARTN, ASAH1, ASH2L, ATP6AP2, ATP6V0A1, ATP6V0B, ATP6V0C, ATP6V0E1, ATP6V0E2, ATP6V1A,
ATP6V1B2, ATP6V1C1, ATP6V1D, ATP6V1E1, ATP6V1F, ATP6V1G1, ATP6V1H, BCL2, BCL2A1, BCL7A, BCL7B, BCL7C, BIRC5, BIRC7, BMP4, BMP7, BNIP2, BOC, BTG4, CACNA1C, CACNA1D, CACNA1G, CACNA1H, CACNA1I, CACNA1S,
CACNB1, CACNB2, CACNB3, CACNB4, CACNG2, CACNG3, CACNG4, CACNG8, CAP1, CAP2, CAPN1, CAPNS1, CARM1, CASC3, CASP14, CBFB, CCNB1, CCNC, CCND1, CCND3, CD24, CD36, CD72, CDC42, CDH1,
CDH15, CDH2, CDH4, CDK19, CDK2, CDK4, CDK5, CDK5R1, CDK8, CDKN1A, CDKN2A, CDON, CDSN, CDX2, CEACAM1, CEBPA, CEBPB, CEBPD, CEBPE, CELA2A, CER1, CFC1, CFL1, CHD3, CHD4,
CHD9, CHL1, CIDEA, CLASP1, CLASP2, CLDN7, CLTA, CLTB, CLTC, CLTCL1, CNOT1, CNOT10, CNOT11, CNOT12, CNOT2, CNOT3, CNOT4, CNOT6, CNOT6L, CNOT7, CNOT8, CNOT9, CNTN1, CNTN2, CNTN6,
CNTNAP1, COL2A1, COL3A1, COL4A1, COL4A2, COL4A3, COL4A4, COL4A5, COL5A1, COL5A2, COL5A3, COL6A1, COL6A2, COL6A3, COL6A5, COL6A6, COL9A1, COL9A2, COL9A3, COX7A1, CPEB1, CREB1, CREBBP, CRIPTO, CRIPTO3,
CRMP1, CSF3R, CSNK2A1, CSNK2A2, CSNK2B, CSTA, CTCF, CTNNA1, CTNNA2, CTNNB1, CUL2, CXCL12, CXCR4, CYP51A1, DAB1, DAG1, DAND5, DARS1, DCC, DCT, DCX, DEK, DHH, DIAPH1, DICER1,
DIO2, DIS3L2, DKK1, DLG1, DLG3, DLG4, DLL1, DLL3, DLX5, DMRT1, DNM1, DNM2, DNM3, DOCK1, DOK1, DOK2, DOK4, DOK5, DOK6, DPF1, DPF2, DPF3, DPPA2, DPPA3, DPPA4,
DPY30, DPYSL2, DPYSL3, DPYSL4, DPYSL5, DRAP1, DRP2, DSC1, DSC2, DSC3, DSCAM, DSCAML1, DSG1, DSG2, DSG3, DSG4, DSP, DUX4, DUXA, DUXB, E2F1, EBF1, EBF2, EDN1, EDN3,
EDNRB, EED, EEF1E1, EFNA1, EFNA2, EFNA3, EFNA4, EFNA5, EFNB1, EFNB2, EFNB3, EGF, EGFR, EGR2, EIF4A1, EIF4A2, EIF4A3, EIF4B, EIF4E, EIF4G1, ELL2, ELOB, ELOC, ELOVL3, EMX2,
ENAH, EOMES, EP300, EPHA1, EPHA10, EPHA2, EPHA3, EPHA4, EPHA5, EPHA6, EPHA7, EPHA8, EPHB1, EPHB2, EPHB3, EPHB4, EPHB6, EPRS1, ERBB2, ETF1, EVL, EVPL, EYA1, EZH2, EZR,
FABP4, FAM120B, FARP2, FAU, FES, FGF10, FGF2, FGF4, FGF8, FGF9, FGFR1, FLG, FLI1, FLRT3, FOXA1, FOXA2, FOXA3, FOXC1, FOXC2, FOXD3, FOXF1, FOXH1, FOXL2, FOXO1, FOXO3,
FOXO4, FOXP1, FRS2, FURIN, FYN, GAB1, GAB2, GAP43, GATA2, GATA3, GATA4, GATA6, GATAD2A, GATAD2B, GBX2, GCK, GDF1, GDNF, GFI1, GFRA1, GFRA2, GFRA3, GFRA4, GIT1, GJB1,
GMPR, GPC1, GPR143, GRB10, GRB2, GRB7, GREM1, GRIN1, GRIN2B, GSC, GSK3B, GSPT1, GSPT2, H1-8, H2AB1, H2AC14, H2AC18, H2AC20, H2AC4, H2AC6, H2AC7, H2AJ, H2AX, H2AZ2, H2BC1,
H2BC11, H2BC12, H2BC12L, H2BC13, H2BC14, H2BC15, H2BC17, H2BC21, H2BC26, H2BC3, H2BC4, H2BC5, H2BC9, H3-3A, H3C15, H3C8, H4C1, HAND1, HAND2, HDAC1, HDAC2, HDAC3, HELZ2, HES1, HES7,
HEY1, HEY2, HHEX, HIF3A, HINT1, HIRA, HJV, HMGCR, HNF1A, HNF1B, HNF4A, HNF4G, HNRNPU, HOXA1, HOXA11, HOXA2, HOXA3, HOXA4, HOXA6, HOXB1, HOXB2, HOXB3, HOXB4, HOXC11, HOXC4,
HOXD1, HOXD11, HOXD3, HOXD4, HRAS, HSP90AA1, HSP90AB1, HSPA8, IAPP, IARS1, ID1, ID4, IHH, IL6R, INS, INSM1, IRF4, IRS2, IRX1, IRX2, ISL1, ITGA1, ITGA10, ITGA2, ITGA2B,
ITGA5, ITGA8, ITGA9, ITGAV, ITGB1, ITGB3, ITSN1, IVL, JAG1, JUN, JUP, KALRN, KARS1, KAT2A, KAT2B, KAT5, KAZN, KCNQ2, KCNQ3, KDM1B, KDM4B, KDM4C, KDM4E, KDM5A, KDM5B,
KDM6A, KDM6B, KIF4A, KIF4B, KIT, KITLG, KLF4, KLF5, KLK12, KLK13, KLK14, KLK5, KLK8, KMT2A, KMT2C, KMT2D, KPNA2, KRAS, KRT1, KRT10, KRT12, KRT13, KRT14, KRT15, KRT16,
KRT17, KRT18, KRT19, KRT2, KRT20, KRT23, KRT24, KRT25, KRT26, KRT27, KRT28, KRT3, KRT31, KRT32, KRT33A, KRT33B, KRT34, KRT35, KRT36, KRT37, KRT38, KRT39, KRT4, KRT40, KRT5,
KRT6A, KRT6B, KRT6C, KRT7, KRT71, KRT72, KRT73, KRT74, KRT75, KRT76, KRT77, KRT78, KRT79, KRT8, KRT80, KRT81, KRT82, KRT83, KRT84, KRT85, KRT86, KRT9, KRTAP1-1, KRTAP1-3, KRTAP1-4,
KRTAP1-5, KRTAP10-1, KRTAP10-10, KRTAP10-11, KRTAP10-12, KRTAP10-2, KRTAP10-3, KRTAP10-4, KRTAP10-5, KRTAP10-6, KRTAP10-7, KRTAP10-8, KRTAP10-9, KRTAP11-1, KRTAP12-1, KRTAP12-2, KRTAP12-3, KRTAP12-4, KRTAP13-1, KRTAP13-2, KRTAP13-3, KRTAP13-4, KRTAP15-1, KRTAP16-1, KRTAP17-1,
KRTAP19-1, KRTAP19-2, KRTAP19-3, KRTAP19-4, KRTAP19-5, KRTAP19-6, KRTAP19-7, KRTAP19-8, KRTAP2-1, KRTAP2-2, KRTAP2-3, KRTAP2-4, KRTAP20-1, KRTAP20-2, KRTAP21-1, KRTAP21-2, KRTAP21-3, KRTAP22-1, KRTAP23-1, KRTAP24-1, KRTAP25-1, KRTAP26-1, KRTAP27-1, KRTAP29-1, KRTAP3-1,
KRTAP3-2, KRTAP3-3, KRTAP4-1, KRTAP4-11, KRTAP4-2, KRTAP4-3, KRTAP4-4, KRTAP4-5, KRTAP4-6, KRTAP4-7, KRTAP4-8, KRTAP4-9, KRTAP5-1, KRTAP5-10, KRTAP5-11, KRTAP5-2, KRTAP5-3, KRTAP5-4, KRTAP5-5, KRTAP5-6, KRTAP5-7, KRTAP5-8, KRTAP5-9, KRTAP6-1, KRTAP6-2,
KRTAP6-3, KRTAP8-1, KRTAP9-1, KRTAP9-2, KRTAP9-3, KRTAP9-4, KRTAP9-6, KRTAP9-7, KRTAP9-8, KRTAP9-9, L1CAM, LAMA1, LAMA2, LAMB1, LAMC1, LARS1, LCE1A, LCE1B, LCE1C, LCE1D, LCE1E, LCE1F, LCE2A, LCE2B, LCE2C,
LCE2D, LCE3A, LCE3B, LCE3C, LCE3D, LCE3E, LCE4A, LCE5A, LCE6A, LDB1, LEF1, LEFTY1, LEFTY2, LELP1, LEP, LEUTX, LFNG, LGI1, LGI2, LGI3, LGI4, LHX1, LHX2, LHX3, LHX4,
LHX9, LIG1, LIMK1, LIMK2, LIN28A, LIPJ, LIPK, LIPM, LIPN, LORICRIN, LPL, LYN, LYPLA2, MAFA, MAFB, MAG, MAGOH, MAGOHB, MAML1, MAML2, MAML3, MAMLD1, MAP2K1, MAP2K2, MAP2K6,
MAPK1, MAPK11, MAPK12, MAPK14, MAPK3, MAPK7, MARS1, MBD3, MBP, MC1R, MC3R, MC4R, MC5R, MECOM, MED1, MED10, MED11, MED12, MED12L, MED13, MED13L, MED14, MED15, MED16, MED17,
MED18, MED19, MED20, MED21, MED22, MED23, MED24, MED25, MED26, MED27, MED28, MED29, MED30, MED31, MED4, MED6, MED7, MED8, MED9, MEF2A, MEF2B, MEF2C, MEF2D, MEIS1, MESP1,
MESP2, MET, METTL23, MITF, MIXL1, MLANA, MLPH, MMP2, MMP9, MOV10, MPZ, MSGN1, MSI1, MSN, MSX1, MTA1, MTA2, MTA3, MYB, MYC, MYF5, MYF6, MYH10, MYH11, MYH14,
MYH9, MYL12A, MYL12B, MYL6, MYL9, MYO10, MYO5A, MYO9B, MYOCD, MYOD1, MYOG, MYRIP, NAB1, NAB2, NANOG, NCAM1, NCAN, NCBP1, NCBP2, NCK1, NCK2, NCOA1, NCOA2, NCOA3, NCOA6,
NCOR1, NCOR2, NCSTN, NELL2, NEO1, NEUROD1, NEUROG3, NFASC, NFKB1, NGEF, NKX2-2, NKX2-5, NKX6-1, NOBOX, NODAL, NOG, NOTCH1, NOTO, NPM2, NPNT, NR2F2, NR5A1, NR5A2, NR6A1, NRAS,
NRCAM, NRP1, NRP2, NRTN, NTN1, NTN3, NTN4, NUMB, OCLN, ONECUT1, ONECUT3, OSR1, OTX2, PABPC1, PABPN1, PABPN1L, PADI6, PAGR1, PAIP1, PAIP2, PAK1, PAK2, PAK3, PAK4, PAK5,
PAK6, PAQR9, PAX2, PAX3, PAX4, PAX6, PAX7, PAX8, PAXIP1, PBX1, PCDH19, PCGF2, PCK1, PCSK6, PDLIM7, PDX1, PERP, PFN1, PFN2, PI3, PIAS2, PIK3CA, PIK3CB, PIK3CD, PIK3R1,
PIK3R2, PIK3R3, PIP5K1C, PITPNA, PKLR, PKNOX1, PKP1, PKP2, PKP3, PKP4, PLAC8, PLCG1, PLIN1, PLK1, PLXNA1, PLXNA2, PLXNA3, PLXNA4, PLXNB1, PLXNB3, PLXNC1, PLXND1, PMEL, PML, PMP22,
POLR2A, POLR2B, POLR2C, POLR2D, POLR2E, POLR2F, POLR2G, POLR2H, POLR2I, POLR2J, POLR2K, POLR2L, POMC, POU3F1, POU3F2, POU3F3, POU5F1, PPARA, PPARG, PPARGC1A, PPARGC1B, PPL, PPP3CB, PRDM14, PRDM16,
PRKACA, PRKACB, PRKACG, PRKAR2A, PRKCA, PRKCQ, PRM1, PRM2, PRNP, PRSS8, PRX, PSEN1, PSEN2, PSENEN, PSMA1, PSMA2, PSMA3, PSMA4, PSMA5, PSMA6, PSMA7, PSMB1, PSMB2, PSMB3, PSMB4,
PSMB5, PSMB6, PSMB7, PSMC1, PSMC2, PSMC3, PSMC4, PSMC5, PSMC6, PSMD1, PSMD11, PSMD12, PSMD13, PSMD14, PSMD2, PSMD3, PSMD6, PSMD7, PSMD8, PSPN, PTF1A, PTGDS, PTK2, PTPN11, PTPRA,
PTPRC, QARS1, RAB27A, RAC1, RANBP9, RAP1GAP, RARA, RARB, RARG, RARS1, RASA1, RBBP4, RBBP5, RBBP7, RBM8A, RBPJ, RBX1, RDX, RELA, RELN, RET, RFX6, RGMA, RGMB, RHOA,
RHOB, RHOC, RIPPLY2, RND1, RNPS1, ROBO1, ROBO2, ROBO3, ROCK1, ROCK2, RPL10, RPL10A, RPL10L, RPL11, RPL12, RPL13, RPL13A, RPL14, RPL15, RPL17, RPL18, RPL18A, RPL19, RPL21, RPL22,
RPL22L1, RPL23, RPL23A, RPL24, RPL26, RPL26L1, RPL27, RPL27A, RPL28, RPL29, RPL3, RPL30, RPL31, RPL32, RPL34, RPL35, RPL35A, RPL36, RPL36A, RPL36AL, RPL37, RPL37A, RPL38, RPL39, RPL39L,
RPL3L, RPL4, RPL41, RPL5, RPL6, RPL7, RPL7A, RPL8, RPL9, RPLP0, RPLP1, RPLP2, RPS10, RPS11, RPS12, RPS13, RPS14, RPS15, RPS15A, RPS16, RPS17, RPS18, RPS19, RPS2, RPS20,
RPS21, RPS23, RPS24, RPS25, RPS26, RPS27, RPS27A, RPS27L, RPS28, RPS29, RPS3, RPS3A, RPS4X, RPS4Y1, RPS4Y2, RPS5, RPS6, RPS6KA1, RPS6KA2, RPS6KA3, RPS6KA4, RPS6KA5, RPS6KA6, RPS7, RPS8,
RPS9, RPSA, RPTN, RRAS, RUNX1, RXRA, SALL1, SALL4, SCD5, SCN10A, SCN11A, SCN1A, SCN1B, SCN2A, SCN2B, SCN3A, SCN3B, SCN4A, SCN4B, SCN5A, SCN7A, SCN8A, SCN9A, SDC2, SDCBP,
SEM1, SEMA3A, SEMA3E, SEMA4A, SEMA4D, SEMA5A, SEMA6A, SEMA6D, SEMA7A, SH3GL2, SH3KBP1, SHANK3, SHC1, SHC3, SHH, SHTN1, SIAH1, SIAH2, SIN3A, SIRT1, SIX1, SIX2, SLC2A2, SLC2A4, SLIT1,
SLIT2, SLIT3, SMAD1, SMAD2, SMAD3, SMAD4, SMARCA2, SMARCA4, SMARCB1, SMARCC1, SMARCC2, SMARCD1, SMARCD2, SMARCD3, SMARCE1, SMYD1, SNAI1, SNAI2, SNW1, SOS1, SOS2, SOX1, SOX10, SOX17, SOX2,
SOX9, SPAG9, SPI1, SPINK5, SPINK6, SPINK9, SPRR1A, SPRR1B, SPRR2A, SPRR2B, SPRR2D, SPRR2E, SPRR2F, SPRR2G, SPRR3, SPTA1, SPTAN1, SPTB, SPTBN1, SPTBN2, SPTBN4, SPTBN5, SRC, SREBF1, SREBF2,
SRF, SRGAP1, SRGAP2, SRGAP3, SRPK1, SRY, SS18, SS18L1, ST14, ST8SIA2, ST8SIA4, STAT3, STPG4, STX1A, STX1B, SUZ12, SYTL2, TAL1, TBL1X, TBL1XR1, TBPL2, TBX1, TBX2, TBX20, TBX3,
TBX5, TBX6, TBXT, TCF12, TCF3, TCF4, TCF7, TCF7L1, TCF7L2, TCHH, TEAD1, TEAD2, TEAD4, TERT, TET2, TET3, TFAP2A, TFAP2B, TFAP2C, TFDP1, TFDP2, TFE3, TFEB, TFEC, TGFB1,
TGM1, TGM5, TGS1, THRAP3, TIAM1, TLN1, TNF, TNRC6A, TNRC6B, TNRC6C, TP53, TPRX1, TPRX2, TREM2, TRIM33, TRIO, TRPC1, TRPC3, TRPC4, TRPC5, TRPC6, TRPC7, TRPM1, TSC22D1, TUBA1A,
TUBA1B, TUBA1C, TUBA3C, TUBA3E, TUBA4A, TUBA4B, TUBA8, TUBAL3, TUBB1, TUBB2A, TUBB2B, TUBB3, TUBB4A, TUBB4B, TUBB6, TUBB8, TUBB8B, TUT4, TUT7, TYR, TYROBP, TYRP1, UBA52, UBB, UBC,
UCP1, UHRF1, UNC5A, UNC5B, UNC5C, UNC5D, UNG, UPF2, UPF3A, UPF3B, USF1, USP33, UTRN, VASP, VAV2, VAV3, VLDLR, WASL, WDR5, WFDC2, WNT1, WNT10B, WNT11, WNT3A, WNT4,
WNT9B, WT1, WWTR1, XPO1, YAP1, YES1, YY1, ZEB2, ZFP36L2, ZFPM2, ZIC1, ZIC2, ZIC3, ZNF335, ZNF423, ZNF467, ZNF521, ZNF638, ZP2, ZSCAN10, ZSCAN4, ZSWIM8

Gene set: Developmental Biology
Link: https://reactome.org/PathwayBrowser/#/R-HSA-1266738
